Organism: Homo sapiens
Source: miEAA, NPInter mature

microRNAs (1):
- hsa-miR-106a-3p

microRNA set: AC096574.4
